# leukotriene-C(4) hydrolase activity

Organism: Rattus norvegicus
Source: Gene Ontology annotations
Aspect: molecular function
Evidence codes: IBA biological aspect of ancestor; IEA electronic annotation; ISO sequence orthology; ISS sequence or structural similarity

Catalysis of the reaction leukotriene C(4) + H2O= leukotriene D(4) + L-glutamate.

Genes annotated directly (2):
- Ggt1 (gamma-glutamyltransferase 1): enables, IEA; ISO
- Ggt5 (gamma-glutamyltransferase 5): enables, IEA; ISS; IBA; ISO

Identifier: GO:0002951
Parent terms: is a omega peptidase activity
